Organism: Saccharomyces cerevisiae S288C
Source: Gene Ontology annotations
Aspect: molecular function
Evidence codes: IBA biological aspect of ancestor; IDA direct assay

Genes annotated directly (2):
- APN1 (DNA-(apurinic or apyrimidinic site) lyase APN1): enables, IDA PMID:12397185; IDA PMID:12767225
- TDP1: enables, IDA PMID:10521354; IBA

GO term: 3'-tyrosyl-DNA phosphodiesterase activity
Catalysis of the hydrolysis of 3'-phosphotyrosyl groups formed as covalent intermediates (in DNA backbone breakage) between DNA topoisomerase I and DNA.
Identifier: GO:0017005
Parent terms: is a tyrosyl-DNA phosphodiesterase activity
